positive regulation of transcription elongation from RNA polymerase II promoter
Homo sapiens, miEAA, miRPathDB GO Biological process mature

microRNAs (2):
hsa-miR-6076, hsa-miR-6797-3p
